HMX2 (H6 family homeobox 2)
Homo sapiens, ChEA3 tissue library, liver

Content: genes co-expressed with the factor in samples of this tissue

Co-expressed genes (300):
HOMER2P2, RNF113B, DNAH17, AL022344.2, RP11-433A19.2, RPL23AP68, CYP2W1, COCH, MTCO2P32, POTEB2, RP11-536C10.10, AP1S2P1, COX5AP2, MYOD1, RP11-928F19.3, OR8B8, HOXD3, OR52E1, OR6C74, OR8A1, RP11-294C11.9, PRAMEF26, OR5G4P, OR5M3, ANKRD26P1,
OR11H3P, RP11-294C11.11, LMNB2, PLA2G2E, PIN1P1, RP11-536C10.26, RP11-350E12.6, CACNA2D4, FSCN1, RP13-395E19.2, KLHL14, PSG4, SAMD4A, HOXD1, RP11-356I18.1, SLC4A11, RP11-556O9.4, C1orf94, RP11-536C10.13, AP000350.7, RP11-294C11.7, HDAC1P1, SPATA31C2, RNASE1, KRT40,
KRT23, NRBF2P2, MED15P4, BNIP3P2, RP11-344E13.1, OR8G7P, TEAD4, RP11-424C20.2, HOXD4, SPHK1, CTD-2311B13.10, C20orf204, SNRPB, ISL2, RP11-432I13.6, SNX5, OR8B5P, NLE1, PSG8, HOXD11, SEMA6B, OR51R1P, TLX2, CTD-2060C23.1, NENFP1,
SAGE4P, AC009299.5, RP11-318K12.1, DBNDD2, RP11-713C19.1, EPOP, AC016292.3, RALY, MORN5, CUL4A, TAS1R1, SEPTIN9, AC092106.2, SOS2, CYCSP55, CCL13, AC018463.5, PRAMEF8, CRLF1, AF277315.13, KRTAP4-1, ANO7, CYP4F27P, GRPEL2P2, EIF4E1B,
ATP11A, PRSS56, RP11-315O8.1, EEF1B2P1, GALR2, LCN15, SLC25A6, UBE2U, FDXR, POTEG, PNKDP1, ANKRD20A8P, AC009336.19, PPM1G, TTYH3, LBX1, RFPL4AL1, CTD-2410N18.5, POU2AF2, NR5A1, PYCR1, VCPKMT, RP11-365D23.2, RP11-261B23.1, LPAR3,
DHRS2, RPSAP55, RP3-363L9.1, TM4SF19-DYNLT2B, DOHH, RP11-564P9.1, UHRF1, PRPF6, POU4F1, DMAC2L, C1QTNF8, EIF2S3B, SPATA31C1, RP11-601H16.1, RP11-40B20.1, RP11-11M20.2, CARD9, RP11-603B24.6, RAX, ELF5, GMFB, OR8G2P, FAM9C, CABIN1, SUPT20HL2,
CHCT1, OR8G1, TK1, HOXA10, SP5, RP11-87N24.1, RP11-344N17.11, IL4I1, TXNDC5, AP000351.13, RPSAP32, ERCC2, SLC16A3, PLK1, SAPCD2, RP3-407E4.4, AKAP12, COL9A3, RP11-1379J22.7, OR52K2, HOXA11, CEP131, ADAMTS18, PPP1R14BP5, AURKA,
DLX2, AC254952.1, CCDC137, FLYWCH1P1, RPL23AP93, TMEM59L, OR6W1P, AC073464.11, SOX12, TREM2, CNP, NKX2-5, LCE3D, GAP43, RPL18AP8, HLA-T, KLF2P1, AC005943.2, RP11-146E13.5, PYDC2, HOXA7, VAX1, CYCSP6, RP11-232L2.1, PNMA5,
ASPSCR1, HOXA6, PIMREG, MRM1, POLR1G, MAEL, CPNE1, PKD1P5, OR8R1P, MYLK2, RP11-1348G14.7, CGRRF1, EFTUD2, PKN1, TUFMP1, RPL21P66, AIFM3, TUBG1, MYOM3, ACD, WRNIP1, CDCA4, CCT7, MED15P9, ABHD17AP3,
APLN, SHISA8, TMEM278, HOXA3, SNAPC1, SLC6A8, STK25, NPFFR2, TRMT6, ALYREF, AIFM2, PAX6, KB-1125A3.13, CTAG2, CSNK1G2, XAGE1B, MMRN1, RP11-191L9.5, RPS6P8, SEMA3B, PLA2G3, BHLHE23, HOXA9, HOXA5, HNRNPCL3,
ERCC6L, PCARE, FEZF1, EIF4EBP2P1, TUBB3, IPO4, KISS1, SPANXD, ZIC2, CDC37, RP11-1033H12.3, RP5-875H3.2, RP11-62C3.10, REEP2, ETV4, POTEI, PLIN3, SGTA, BYSL, RP4-654H19.2, RP1-21O18.3, PLAC1, ITPR3, CCDC140, LYAR,
HTR3A, AC080002.1, NALF2, OLIG2, C1GALT1P1, LGALS7B, BCLAF1P1, VARS1, CDT1, UNCX, ZNF890P, MAGEA8, SH3GL1, NFU1P1, STK32C, XAGE1A, FRMD5, MCM3, HNRNPCL4, PRAMEF7, DHX37, LAMP1, MCM5, LDLRAD1, BARHL1
